Organism: Homo sapiens
Source: ChEA3 tissue library, lung
Content: genes co-expressed with the factor in samples of this tissue

Co-expressed genes (300):
COPB2, ADGRA3, IGF2BP2, SCRN1, ZNF560, SPATS2L, RALGPS2, PCDHGB3, ZNF229, UBR5, SORD, TRIO, TP53BP1, GPSM2, HDLBP, TOMM70, CHD8, KDM1A, CAMSAP1, RBFOX2, CHD4, SACS, EPRS1, USP46, RLIM,
CUL7, TARS1, PRSS12, FHOD3, EPHB2, FAT1, PLEKHA8, AC011290.5, ANAPC1, ALDH18A1, MIB1, RP11-210N13.1, KDM5B, TCF20, PFN2, NCKAP1, EIF2AK4, PCDHGB5, MTX3, ZNF286A, PSD3, MFN1, IARS1, SMARCC1, CLTC,
PCDHGB1, DYNC2H1, ZNF112, NUP205, DDB1, ZZZ3, ANLN, LLGL1, OPA1, EIF4G1, SH3BP4, OSBPL3, RYK, DIP2B, EXT1, ULBP3, ARSJ, HOOK1, TWF1, KPNA4, NACC1, SF3B3, NCS1, UBA6, FXR1,
FRMD6, SIX1, ZNF462, COPG1, HEATR1, DNAJC13, MAP4K4, TCF3, ESRP1, UBFD1, LMAN1, GTF3C4, ANKRD17, STK35, CNOT1, SMARCA4, UBE3C, TTC3, ZFP69B, CAPRIN1, ICE1, TOPBP1, PRR14L, TBC1D16, PCDHGA7,
NUP153, DLG1, MTRNR2L6, GALNT7, TRIP12, ANKIB1, VIRMA, GPT2, GPX8, DROSHA, KIAA0753, PTPRS, STIL, ZSCAN23, DYNC1H1, PTPRK, TEX15, SNAI2, HSPD1P11, UGGT1, GRHL2, PPP2R3A, TTK, NUP155, ZNF300,
MTA2, SERBP1, ATP11C, AARS2, MTOR, DRP2, SPTBN2, NAA30, AC009237.8, DCTN5, XPO5, ZNF730, PDP1, IMPDH2, FRMD5, PALS1, GTF3C1, ZNF606, NONO, EIF3D, MAGED4B, ATP13A3, RIN1, NDC1, PRR11,
CD109, SPINDOC, SEMA3A, RACGAP1, NFRKB, WDHD1, UHRF1, GPR176, DEPDC1, DBN1, CARM1, SCYL1, KNL1, SMAD5, FGFRL1, U2SURP, CENPE, IPO5, AFAP1, FKBP10, ITCH, TRMT5, TWSG1, TRAF7, DHX57,
GCN1, WDR3, PAMR1, CCT5, HECTD1, MAP3K9, CEP164, SMARCAD1, WDR36, PAICS, FHIP1A, NCBP1, LAPTM4B, FER1L4, XRCC5, TPST1, TMEM131, TASOR2, AL109923.1, HUWE1, USP22, CKAP5, SRPK1, MINAR1, HDGF,
CRYBG3, HLTF, CDH3, TEAD3, BUB1B, ZNF280C, DSEL, DSG2, MEX3D, TPX2, GNPNAT1, SELENOI, PCDHGB9P, PRDM8, FAM120A, ASCC3, CEP97, MTSS2, ZNF732, RP11-508N12.3, CAMSAP2, RCC2, MCM4, AHCTF1, TEAD1,
CLOCK, PCDH18, PHLDA1, PCDHGB2, SOCS4, KIF2C, SCN8A, PAX9, B3GALNT2, PCDH7, CTHRC1, RPL7L1, ENAH, SYNJ2, ARFGEF1, MCC, GEMIN5, PCDHGA11, PFKM, NUP133, FSCN1, EEF1G, CDK6, HS6ST2, AZIN1,
GOLM1, COG6, KLHL5, TMX2P1, ALS2, SALL1, NUFIP2, PCDHGB4, PIK3R2, MAGEF1, PRKCI, CLDN12, PRRC2A, ZNF518B, NIPSNAP1, PLLP, ZNF841, DLG5, CLMP, NHS, SLC38A2, APPBP2, BCL9, GFM2, PTK7,
FAM171B, PDCD11, ZBTB33, KIF24, SEPTIN11, GARS1, PAK1, CCT3, RIMBP3C, RPL6, ERI2, ZNF512B, DHX15, BAZ1B, SND1, SNX19, CYP2J2, STK36, TMEM263, ZKSCAN2, ENTR1, YES1, LRRC42, PGM2, SUPT16H

Transcription factor: SIX4 (SIX homeobox 4)
